GO0071375 cellular response to peptide hormone stimulus
Homo sapiens, miEAA, miRWalk GO mature

microRNAs (36):
- hsa-miR-34b-5p
- hsa-miR-34b-3p
- hsa-miR-449a
- hsa-miR-296-3p
- hsa-miR-671-5p
- hsa-miR-122-5p
- hsa-miR-320a-3p
- hsa-miR-133b
- hsa-miR-346
- hsa-miR-199a-3p
- hsa-miR-192-5p
- hsa-miR-1-3p
- hsa-miR-34c-5p
- hsa-miR-193b-3p
- hsa-miR-128-3p
- hsa-miR-206
- hsa-miR-215-5p
- hsa-miR-1303
- hsa-miR-340-5p
- hsa-miR-31-5p
- hsa-miR-92a-3p
- hsa-let-7e
- hsa-miR-93-3p
- hsa-miR-335-5p
- hsa-miR-383-5p
- hsa-let-7e-5p
- hsa-miR-449b-5p
- hsa-miR-130a-3p
- hsa-miR-93-5p
- hsa-miR-562
- hsa-miR-30a-5p
- hsa-miR-34a-5p
- hsa-miR-196a-5p
- hsa-miR-204-5p
- hsa-miR-22-3p
- hsa-miR-23b-3p
